Organism: Danio rerio
Source: FishEnrichr library GO Biological Process GeneRIF
Set type: genes linked to the term through PubMed papers that mention both

Genes (17):
cdc42, pals1a, bcl2a, notch1a, osr1, p4ha2, vhl, nphs1, tp53, mecom, kirrel2, fat1a, wt1a, etv4, rac1a, mt-co2, ponzr1

Gene set: pronephric glomerulus development (GO:0039021)
